# lithium ion transport

Organism: Homo sapiens
Source: Gene Ontology annotations
Aspect: biological process
Evidence codes: IDA direct assay

The directed movement of lithium ion into, out of or within a cell, or between cells, by means of some agent such as a transporter or pore.

Genes annotated directly (1):
- SLC9B2 (solute carrier family 9 member B2): involved in, IDA PMID:36177733

Identifier: GO:0010351
Synonyms: lithium transport
Parent terms: is a metal ion transport
